microRNA set: axonal transport of mitochondrion (GO:0019896)
Species: Mus musculus
Database: miEAA, GO Annotations indirect mature

microRNAs (28):
- mmu-miR-101a-3p
- mmu-miR-101b-3p
- mmu-miR-106a-5p
- mmu-miR-107-3p
- mmu-miR-129-5p
- mmu-miR-144-3p
- mmu-miR-17-3p
- mmu-miR-17-5p
- mmu-miR-181a-5p
- mmu-miR-181b-5p
- mmu-miR-1958
- mmu-miR-199a-5p
- mmu-miR-20b-5p
- mmu-miR-210-3p
- mmu-miR-26a-5p
- mmu-miR-30e-5p
- mmu-miR-31-5p
- mmu-miR-324-3p
- mmu-miR-342-3p
- mmu-miR-3473b
- mmu-miR-362-5p
- mmu-miR-377-3p
- mmu-miR-5101
- mmu-miR-541-5p
- mmu-miR-758-3p
- mmu-miR-762
- mmu-miR-879-5p
- mmu-miR-9-5p
